Organism: Mus musculus
Source: Gene Ontology annotations
Aspect: biological process
Evidence codes: IDA direct assay; IEA electronic annotation; IMP mutant phenotype; ISO sequence orthology

Genes annotated directly (7):
- Mdga1 (MAM domain containing glycosylphosphatidylinositol anchor 1): involved in, IMP PMID:38900791
- Gabrb3 (GABRB3, gamma-aminobutyric acid type A receptor subunit beta 3): acts upstream of or within positive effect, IMP PMID:19846622
- Cntnap2 (contactin associated protein-like 2): involved in, IMP (occurs in pyramidal neuron) PMID:28966979
- Npy5r (neuropeptide Y receptor Y5): involved in, ISO; IEA
- Adora1 (adenosine A1 receptor): involved in, ISO; IEA
- Bdnf (brain derived neurotrophic factor): acts upstream of or within, IDA (occurs in hippocampal neuron) PMID:16754670
- Stxbp1 (syntaxin binding protein 1): acts upstream of or within, IDA PMID:17167098

Genes annotated directly: involved in, ISO (5):
Cnr2 Htr1b Drd4 Slc6a1 Grik1

GO term: negative regulation of synaptic transmission, GABAergic
Any process that stops, prevents, or reduces the frequency, rate or extent of GABAergic synaptic transmission, the process of communication from a neuron to another neuron across a synapse using the neurotransmitter gamma-aminobutyric acid (GABA).
Identifier: GO:0032229
Synonyms: down regulation of synaptic transmission, GABAergic; down-regulation of synaptic transmission, GABAergic; downregulation of synaptic transmission, GABAergic
Parent terms: is a regulation of synaptic transmission, GABAergic; is a negative regulation of synaptic transmission
Regulates: negatively regulates synaptic transmission, GABAergic
